messenger ribonucleoprotein complex assembly (GO:1990120)
Homo sapiens, miEAA, GO Annotations indirect mature

microRNAs (138):
hsa-let-7c-5p, hsa-miR-1-3p, hsa-miR-103a-3p, hsa-miR-1252-3p, hsa-miR-1275, hsa-miR-1277-5p, hsa-miR-1283, hsa-miR-1293, hsa-miR-1296-5p, hsa-miR-1299, hsa-miR-1322, hsa-miR-140-3p, hsa-miR-15a-5p, hsa-miR-15b-5p, hsa-miR-16-5p, hsa-miR-187-5p, hsa-miR-192-5p, hsa-miR-193b-5p, hsa-miR-195-5p, hsa-miR-205-5p, hsa-miR-206, hsa-miR-20a-5p, hsa-miR-215-5p, hsa-miR-221-3p, hsa-miR-222-3p,
hsa-miR-23b-3p, hsa-miR-2467-3p, hsa-miR-2681-5p, hsa-miR-26b-5p, hsa-miR-27a-3p, hsa-miR-27b-3p, hsa-miR-30c-2-3p, hsa-miR-3156-3p, hsa-miR-3161, hsa-miR-3170, hsa-miR-3189-5p, hsa-miR-3194-3p, hsa-miR-320a-3p, hsa-miR-329-3p, hsa-miR-3613-3p, hsa-miR-3616-5p, hsa-miR-362-3p, hsa-miR-3646, hsa-miR-3662, hsa-miR-3668, hsa-miR-3689d, hsa-miR-374b-3p, hsa-miR-375-3p, hsa-miR-376a-2-5p, hsa-miR-378a-3p,
hsa-miR-3912-3p, hsa-miR-3935, hsa-miR-3941, hsa-miR-424-5p, hsa-miR-4301, hsa-miR-4323, hsa-miR-4450, hsa-miR-4483, hsa-miR-4511, hsa-miR-4525, hsa-miR-454-5p, hsa-miR-4643, hsa-miR-466, hsa-miR-4665-5p, hsa-miR-4668-3p, hsa-miR-4672, hsa-miR-4690-3p, hsa-miR-4698, hsa-miR-4723-5p, hsa-miR-4729, hsa-miR-4773, hsa-miR-4789-3p, hsa-miR-4795-5p, hsa-miR-484, hsa-miR-491-5p,
hsa-miR-497-5p, hsa-miR-5003-3p, hsa-miR-5010-5p, hsa-miR-5089-3p, hsa-miR-513a-5p, hsa-miR-548ae-3p, hsa-miR-548ah-3p, hsa-miR-548aj-3p, hsa-miR-548am-3p, hsa-miR-548aq-3p, hsa-miR-548as-3p, hsa-miR-548b-3p, hsa-miR-548c-3p, hsa-miR-548j-3p, hsa-miR-548v, hsa-miR-548x-3p, hsa-miR-5582-3p, hsa-miR-5585-3p, hsa-miR-5682, hsa-miR-5685, hsa-miR-5689, hsa-miR-5698, hsa-miR-573, hsa-miR-577, hsa-miR-585-5p,
hsa-miR-603, hsa-miR-605-5p, hsa-miR-607, hsa-miR-6128, hsa-miR-613, hsa-miR-6134, hsa-miR-625-5p, hsa-miR-627-3p, hsa-miR-6751-5p, hsa-miR-6792-5p, hsa-miR-6803-5p, hsa-miR-6804-5p, hsa-miR-6822-3p, hsa-miR-6838-5p, hsa-miR-6851-5p, hsa-miR-6855-5p, hsa-miR-6857-5p, hsa-miR-6868-3p, hsa-miR-6870-5p, hsa-miR-6883-3p, hsa-miR-6890-5p, hsa-miR-7109-5p, hsa-miR-7111-5p, hsa-miR-7161-3p, hsa-miR-760,
hsa-miR-7847-3p, hsa-miR-7852-3p, hsa-miR-8057, hsa-miR-8063, hsa-miR-8084, hsa-miR-8089, hsa-miR-8485, hsa-miR-875-3p, hsa-miR-889-3p, hsa-miR-922, hsa-miR-92a-1-5p, hsa-miR-92a-2-5p, hsa-miR-92a-3p
